# Reduced forced vital capacity

Organism: Homo sapiens
Source: DisGeNET, all sources
Class: Finding

Score 0.1 to 0.3 (10):
ACTA1, COL6A2, MYH7, RYR1, TPM2, TPM3, BAG3, SELENON, FKRP, CRPPA

UMLS: C3808250
